# cellular response to camptothecin

Organism: Homo sapiens
Source: Gene Ontology annotations
Aspect: biological process
Evidence codes: IDA direct assay; IEA electronic annotation

Any process that results in a change in state or activity of a cell (in terms of movement, secretion, enzyme production, gene expression, etc.) as a result of a camptothecin stimulus.

Genes annotated directly (4):
- NEDD8 (NEDD8 ubiquitin like modifier): involved in, IEA
- RAD51 (RAD51 recombinase): involved in, IDA PMID:23509288
- BLM (BLM RecQ like helicase): involved in, IDA PMID:23509288
- SPIDR (scaffold protein involved in DNA repair): involved in, IDA PMID:23509288

Identifier: GO:0072757
Synonyms: cellular response to CPT
Parent terms: is a cellular response to alkaloid; is a cellular response to alcohol; is a response to camptothecin
